Organism: Danio rerio
Source: Alliance of Genome Resources disease annotations
Evidence codes: IEA electronic annotation

Associated genes (2):
- rpl5a (ribosomal protein L5a): implicated via orthology, IEA based on RPL5 (Hsa), Rpl5 (Mmu)
- rpl5b (ribosomal protein L5b): implicated via orthology, IEA based on RPL5 (Hsa), Rpl5 (Mmu)

Disease: Diamond-Blackfan anemia 6
A Diamond-Blackfan anemia that has material basis in heterozygous mutation in the RPL5 gene on chromosome 1p22.1.
Identifier: DOID:0111879
Synonyms: Aase Smith Syndrome 2; Aase-Smith syndrome II; anemia and triphalangeal thumbs; congenital anemia and triphalangeal thumbs; DBA6; hypoplastic anemia-triphalangeal thumbs, Aase-Smith type
Parent terms: is a autosomal dominant disease; is a Diamond-Blackfan anemia
